Organism: Danio rerio
Source: ZFIN single-gene phenotypes, by affected structure or process
Aspect: zebrafish anatomy

Genes whose perturbation gives this phenotype (3):
- hdac1 (histone deacetylase 1): (shortened) hdac1<hi1618Tg/hi1618Tg> ZDB-PUB-040920-6; (circular) hdac1<hi1618Tg/hi1618Tg> ZDB-PUB-040920-6
- sumf1 (sulfatase modifying factor 1): (decreased distance pectoral fin) sumf1<la015919Tg/la015919Tg> (TL) ZDB-PUB-220622-49
- nucleolin (nucleolin multifunctional protein): (shape) ncl<hi2078Tg/hi2078Tg> (AB/TU) ZDB-PUB-220629-7

Phenotype: snout
Surface structure that is the region of the head in front of and between the orbits, and above the lower jaw. Nares are located on the snout.
Identifier: ZFA:0005496
Parent terms: is a organism subdivision; part of head
